Organism: Homo sapiens
Source: Enrichr library CellMarker 2024
Set type: marker genes of a cell type
Resource: http://bio-bigdata.hrbmu.edu.cn/CellMarker/

Genes (20):
- IL12RB1 (interleukin 12 receptor subunit beta 1)
- CCR6 (C-C motif chemokine receptor 6)
- CCL20 (C-C motif chemokine ligand 20)
- IL22 (interleukin 22)
- IRF4 (interferon regulatory factor 4)
- IL26 (interleukin 26)
- IL21R (interleukin 21 receptor)
- NFKBIZ (NFKB inhibitor zeta)
- IL1B (interleukin 1 beta)
- CCR4 (C-C motif chemokine receptor 4)
- IL6 (interleukin 6)
- IL17F (interleukin 17F)
- TNF (tumor necrosis factor)
- KLRB1 (killer cell lectin like receptor B1)
- CD38 (CD38 molecule)
- STAT3 (signal transducer and activator of transcription 3)
- IL17A (interleukin 17A)
- CD4 (CD4 molecule)
- IL37 (interleukin 37)
- BATF (basic leucine zipper ATF-like transcription factor)

Gene set: T Helper17 (Th17) Cell Undefined Human
